Curated Gene Ontology annotations of one organism
Evidence codes: EXP inferred from experiment; IC inferred by curator; IDA direct assay

defense response to Gram-negative bacterium (biological process, GO:0050829)
- A0A0X8XYX3 (Scolopendrasin-1): involved in, IDA

defense response to Gram-positive bacterium (biological process, GO:0050830)
- A0A0X8XYX3: involved in, IDA

defense response to fungus (biological process, GO:0050832)
- A0A0X8XYX3: involved in, IDA

innate immune response (biological process, GO:0045087)
- A0A0X8XYX3: involved in, IC

venom-mediated vasoconstriction (biological process, GO:0044499)
- A0A2L0ART2 (Mu-scoloptoxin(15)-Ssm1a): involved in, IDA PMID:29358396

potassium channel inhibitor activity (molecular function, GO:0019870)
- A0A2L0ART2: enables, IDA PMID:29358396

toxin activity (molecular function, GO:0090729)
- A0A2L0ART2: enables, IDA PMID:29358396

extracellular region (cellular component, GO:0005576)
- A0A0N7CSQ4 (Tau-scoloptoxin(04)-Ssm1b): located in, EXP PMID:26420335
- I6RA76 (Putative neurotoxin 4): located in, EXP PMID:22595790
- P0DRC9 (Kappa-scoloptoxin SsmTx-I): located in, EXP PMID:28247497; located in, EXP PMID:24464516
- P0DMD3 (Putative neurotoxin 9): located in, EXP PMID:22595790
- A0A2L0ART2: located in, IDA PMID:29358396
- I6RA66 (Kappa-scoloptoxin(07)-Ssm2a): located in, EXP PMID:22595790
- I6R1R5 (Omega-scoloptoxin(05)-Ssm1a): located in, EXP PMID:22595790
- P0CH48 (Antimicrobial peptide scolopin-1): located in, EXP PMID:19716842
- P0DL36 (Mu-scoloptoxin(03)-Ssm2a): located in, EXP PMID:24082113
- I6S7I0 (Putative neurotoxin 5): located in, EXP PMID:22595790
- P0CH49 (Antimicrobial peptide scolopin-2): located in, EXP PMID:19716842
- I6S7G5 (Kappa-scoloptoxin(11)-Ssm3a): located in, EXP PMID:22595790
- I6S3A5 (Putative neurotoxin 1): located in, EXP PMID:22595790
- P0DMD2 (Mu-scoloptoxin(03)-Ssm3a): located in, EXP PMID:22595790
- I6RU32 (Kappa-scoloptoxin(03)-Ssm1a): located in, EXP PMID:22595790
- I6S390 (Omega-scoloptoxin(13)-Ssm2a): located in, EXP PMID:22595790
- A0A0X8XYX3: located in, IDA

host cell membrane (cellular component, GO:0033644)
- A0A0X8XYX3: located in, IDA

Organism: Scolopendra mutilans
